regulation of circadian sleep/wake cycle
Homo sapiens, Harmonizome dataset GO Biological Process Annotations 2015

Any process that modulates the frequency, rate or extent of the circadian sleep/wake cycle. (Gene Ontology, GO_0042749)

Link: http://amigo.geneontology.org/amigo/term/GO:0042749
Set type: biological process

Genes (18):
- ADA (adenosine deaminase)
- ADORA1 (adenosine A1 receptor)
- ALB (albumin)
- CHRNB2 (cholinergic receptor nicotinic beta 2 subunit)
- CRH (corticotropin releasing hormone)
- DRD2 (dopamine receptor D2)
- DRD3 (dopamine receptor D3)
- GHRH (growth hormone releasing hormone)
- GHRL (ghrelin and obestatin prepropeptide)
- HCRTR1 (hypocretin receptor 1)
- HCRTR2 (hypocretin receptor 2)
- IL6 (interleukin 6)
- NLGN1 (neuroligin 1)
- NPY2R (neuropeptide Y receptor Y2)
- PER3 (period circadian regulator 3)
- PTGDS (prostaglandin D2 synthase)
- UTS2 (urotensin 2)
- UTS2R (urotensin 2 receptor)
